Organism: Drosophila melanogaster
Source: Gene Ontology annotations
Aspect: molecular function
Evidence codes: ISM sequence model

Genes annotated directly (9):
- tRNA:Ile-AAT-1-4 (transfer RNA:Isoleucine-AAT 1-4): enables, ISM PMID:26673694
- tRNA:Ile-AAT-1-7 (transfer RNA:Isoleucine-AAT 1-7): enables, ISM PMID:26673694
- tRNA:Ile-AAT-1-8 (transfer RNA:Isoleucine-AAT 1-8): enables, ISM PMID:26673694
- tRNA:Ile-AAT-1-1 (transfer RNA:Isoleucine-AAT 1-1): enables, ISM PMID:26673694
- tRNA:Ile-AAT-1-2 (transfer RNA:Isoleucine-AAT 1-2): enables, ISM PMID:26673694
- tRNA:Ile-AAT-1-6 (transfer RNA:Isoleucine-AAT 1-6): enables, ISM PMID:26673694
- tRNA:Ile-AAT-1-9 (transfer RNA:Isoleucine-AAT 1-9): enables, ISM PMID:26673694
- tRNA:Ile-AAT-1-3 (transfer RNA:Isoleucine-AAT 1-3): enables, ISM PMID:26673694
- tRNA:Ile-AAT-1-5 (transfer RNA:Isoleucine-AAT 1-5): enables, ISM PMID:26673694

GO term: AUU codon-amino acid adaptor activity
A triplet codon-amino acid adaptor activity that recognizes an AUU codon.
Identifier: GO:0033433
Synonyms: ATT codon-amino acid adaptor activity
Parent terms: is a triplet codon-amino acid adaptor activity
